# cytoplasmic stress granule assembly

Organism: Macaca mulatta
Source: Gene Ontology annotations
Aspect: biological process
Evidence codes: IBA biological aspect of ancestor; IEA electronic annotation; ISS sequence or structural similarity

The aggregation, arrangement and bonding together of proteins and RNA molecules to form a cytoplasmic stress granule.

Genes annotated directly (2):
- ANG (angiogenin): involved in, ISS
- PRRC2C (proline rich coiled-coil 2C): involved in, IBA; IEA

Genes annotated directly: involved in, IBA (4):
ATXN2, ATXN2L, DDX6, LSM14A

Genes annotated directly: involved in, IEA (14):
A0A5F7ZAL9, C9orf72, CSDE1, DAZAP2, DDX3X, DYNC1H1, EIF2S1, FMR1, GRB7, HECA, OGFOD1, TIA1, YTHDF2, YTHDF3

Genes annotated directly: involved in, IEA; IBA (4):
- YTHDF1 (YTH N6-methyladenosine RNA binding protein F1)
- G3BP1 (G3BP stress granule assembly factor 1)
- G3BP2 (G3BP stress granule assembly factor 2)
- UBAP2L (ubiquitin associated protein 2 like)

Identifier: GO:0034063
Parent terms: is a membraneless organelle assembly
